ventricular septum development
Canis lupus familiaris, Gene Ontology annotations

The progression of the ventricular septum over time from its formation to the mature structure.

Identifier: GO:0003281
Synonyms: interventricular septum development
Parent terms: is a cardiac septum development; part of cardiac ventricle development
Child terms with annotated genes: ventricular septum morphogenesis (21)
Aspect: biological process
Evidence codes: IEA electronic annotation

Genes annotated directly: involved in, IEA (8):
- WNT5A (Wnt family member 5A)
- TBX5 (T-box transcription factor 5)
- WNT11 (Wnt family member 11)
- DAND5 (DAN domain BMP antagonist family member 5)
- GATA4 (GATA binding protein 4)
- GJA5 (gap junction protein alpha 5)
- GATA3 (GATA binding protein 3)
- STRA6 (signaling receptor and transporter of retinol STRA6)

Further genes annotated to more specific terms (21):
ACVR1, ADAMTS19, BMP4, BMPR1A, BMPR2, CITED2, HEY2, HEYL, ID2, NOG, NOTCH1, PROX1, SLIT3, SMAD4, SMAD7, SOX11, SOX4, TGFB2, TGFBR2, ZFPM1, ZFPM2
